Organism: Caenorhabditis elegans
Source: Gene Ontology annotations
Aspect: biological process
Evidence codes: IEA electronic annotation

Genes annotated directly (1):
- hap-1 (Inosine triphosphate pyrophosphatase): involved in, IEA

GO term: nucleoside triphosphate catabolic process
The chemical reactions and pathways resulting in the breakdown of a nucleoside triphosphate, a compound consisting of a nucleobase linked to a deoxyribose or ribose sugar esterified with triphosphate on the sugar.
Identifier: GO:0009143
Synonyms: nucleoside triphosphate breakdown; nucleoside triphosphate catabolism; nucleoside triphosphate degradation
Parent terms: is a catabolic process; is a nucleoside triphosphate metabolic process
